# sex determination

Organism: Sus scrofa
Source: Gene Ontology annotations
Aspect: biological process
Evidence codes: IBA biological aspect of ancestor; IEA electronic annotation; ISS sequence or structural similarity

Any process that establishes and transmits the specification of sexual status of an individual organism.

Genes annotated directly (5):
- TCF21 (transcription factor 21): involved in, ISS
- SOX3 (SRY-box transcription factor 3): involved in, IEA
- NR0B1 (nuclear receptor subfamily 0 group B member 1): involved in, IBA
- WT1 (WT1 transcription factor): involved in, IEA; ISS
- NR5A1 (nuclear receptor subfamily 5 group A member 1): involved in, ISS; IEA

Further genes annotated to more specific terms (6):
- DMRT1 (doublesex and mab-3 related transcription factor 1)
- FOXL2 (forkhead box L2)
- LOC106504154 (sex-determining region Y protein)
- SIX4 (SIX homeobox 4)
- SOX9 (SRY-box transcription factor 9)
- SRY (sex determining region Y)

Identifier: GO:0007530
Parent terms: is a developmental process involved in reproduction
Child terms with annotated genes: primary sex determination (1); germ-line sex determination (1); somatic sex determination (1); female sex determination (1); male sex determination (6)
